Gene set: stard10
Organism: Homo sapiens
Source: Harmonizome dataset GeneRIF Biological Term Annotations
Set type: biological term
Association: gene-biological term associations from literature-supported statements describing functions of genes
Measurement: association by literature curation
StAR-related lipid transfer (START) domain containing 10.  (NCBI Entrez Gene Database, 10809)

Genes (8):
PGR, ESR1, ERBB2, MIR661, STARD10, ESR2, SNAI1, NECTIN1
